# normal protein localization via NVT pathway

Organism: Schizosaccharomyces pombe
Source: PomBase single-locus phenotype annotations

A cell phenotype observed in the vegetative growth phase of the life cycle in which the localization of a protein to the vacuole lumen via the NVT pathway is normal (i.e. indistinguishable from wild type).

Genes whose perturbation gives this phenotype (8):
- atg11 (autophagy associated protein kinase regulator Atg11): atg11delta (deletion, microscopy) PMID:26365378
- atg9 (autophagy-associated protein Atg9): atg9delta (deletion, microscopy) PMID:26365378
- nbr1 (protein Nbr1): nbr1-deltaZZ1 (partial_amino_acid_deletion, Not assayed or wild type, microscopy) PMID:34169534; nbr1-delta(ZZ2-ZZ3) (partial_amino_acid_deletion, Not assayed or wild type, microscopy) PMID:34169534; nbr1-delta(ZZ2-ZZ3)-A61R (amino_acid_deletion_and_mutation, Not assayed or wild type, microscopy) PMID:34169534; 2 more
- atg14 (protein Atg14): atg14delta (deletion, microscopy) PMID:26365378
- atg2 (autophagy-associated protein Atg2): atg2delta (deletion, microscopy) PMID:26365378
- atg5 (autophagy-associated protein Atg5): atg5delta (deletion, microscopy) PMID:26365378
- atg1 (autophagy serine/threonine protein kinase Atg1): atg1delta (deletion, microscopy) PMID:26365378
- atg13 (autophagy-associated protein kinase regulatory subunit Atg13): atg13delta (deletion, microscopy) PMID:26365378

Identifier: FYPO:0006293
Synonyms: normal protein localisation via NVT pathway; normal protein localization by the NVT pathway; normal protein localization via NVT pathway during vegetative growth
Parent terms: is a normal protein localization during vegetative growth
